Gene list: positive regulation by host of viral transcription
Species: Homo sapiens
Database: Harmonizome dataset GO Biological Process Annotations
Description: Any process is which a host organism activates or increases the frequency, rate or extent of viral transcription, the synthesis of either RNA on a template of DNA or DNA on a template of RNA. (Gene Ontology, GO_0043923)
Link: http://amigo.geneontology.org/amigo/term/GO:0043923
Set type: biological process
Association: gene-biological process associations from curated gene annotations
Measurement: association by literature curation

Genes (12):
CHD1 EP300 HPN JUN LEF1 SMARCA4 SMARCB1 SNW1 SP1 TAF11 TFAP4 ZNF639
